GO term: MAP kinase kinase kinase kinase activity
Species: Macaca mulatta
Database: Gene Ontology annotations
Description: Catalysis of the phosphorylation of serine and threonine residues in a mitogen-activated protein kinase kinase kinase (MAPKKK), resulting in activation of MAPKKK. MAPKKK signaling pathways relay, amplify and integrate signals from the plasma membrane to the nucleus in response to a diverse range of extracellular stimuli.
Identifier: GO:0008349
Synonyms: MAP4K activity; MAPKKKK
Parent terms: is a protein serine/threonine kinase activity
Aspect: molecular function
Evidence codes: IBA biological aspect of ancestor; IEA electronic annotation

Genes annotated directly (5):
- MAP3K7 (mitogen-activated protein kinase kinase kinase 7): enables, IEA
- MAP4K1 (mitogen-activated protein kinase kinase kinase kinase 1): enables, IBA; IEA
- MAP4K2 (mitogen-activated protein kinase kinase kinase kinase 2): enables, IEA; IBA
- MAP4K3 (mitogen-activated protein kinase kinase kinase kinase 3): enables, IEA; IBA
- MAP4K5 (mitogen-activated protein kinase kinase kinase kinase 5): enables, IEA; IBA
